Organism: Macaca mulatta
Source: Gene Ontology annotations
Aspect: biological process
Evidence codes: IBA biological aspect of ancestor; IEA electronic annotation

Genes annotated directly (4):
- CRADD (CASP2 and RIPK1 domain containing adaptor with death domain): involved in, IBA; IEA
- FOXM1 (forkhead box M1): involved in, IEA; IBA
- RPS6KA6 (ribosomal protein S6 kinase A6): involved in, IEA; IBA
- USP10 (ubiquitin specific peptidase 10): involved in, IEA; IBA

Genes annotated directly: involved in, IEA (27):
PAXIP1, TFAP4, MDM2, CHEK2, CASP2, SP100, PIDD1, RPS27L, MDM4, PLK2, RPL26, ATRX, BATF, MYO6, ACER2, BCL3, SESN2, PLK3, NDRG1, PML, HIPK2, KAT5, PRAP1, TRIAP1, E2F7,
TP53, CDKN1A

GO term: DNA damage response, signal transduction by p53 class mediator
A cascade of processes induced by the cell cycle regulator phosphoprotein p53, or an equivalent protein, in response to the detection of DNA damage.
Identifier: GO:0030330
Parent terms: is a signal transduction in response to DNA damage; is a signal transduction by p53 class mediator
